Organism: Homo sapiens
Source: Enrichr library Rare Diseases AutoRIF ARCHS4 Predictions
Set type: genes associated with a disease
Resource: https://amp.pharm.mssm.edu/geneshot/

Genes (200):
ABTB1, ACSL1, ADA2, ADAM8, ADGRE2, ADGRE5, ADORA2A, ALOX5, AMPD3, ANXA11, AOAH, AP5B1, APBB1IP, APOBR, AQP9, ARAP1, ARHGAP25, ARHGAP27, ARHGAP30, ARHGAP4, ARHGAP45, ARRB2, BCL3, C3AR1, C5AR1,
CASP4, CASP5, CCR1, CCR5, CD274, CD4, CD53, CD68, CDC42SE1, CEBPB, CHST15, CLEC4E, CORO1A, CSF2RB, CSK, CTDSP1, CTSS, CTSZ, CYBA, CYBB, CYTH1, CYTH4, DHX58, DOCK2, DOK3,
EFHD2, EHBP1L1, EHD1, ELF4, ELL, EMILIN2, EVI2B, FCGRT, FGR, FMNL1, FPR1, GBP2, GMIP, GNAI2, GPSM3, GRK2, GRN, HCK, HCLS1, HELZ2, HK3, HLA-A, HLA-B, HLA-C, HLA-DRB1,
HLA-E, ICAM1, IFI30, IFNGR2, IL10RA, IL17RA, IL4R, IL6R, IRF1, IRF5, IRF9, ITGAM, ITGAX, LAPTM5, LCP1, LCP2, LGALS9, LILRA6, LILRB1, LILRB2, LILRB3, LILRB4, LITAF, LRP10, LRRC25,
LSP1, LYN, MAN2B1, MAP2K3, MAPKAPK2, MGAT1, MOB3A, MPEG1, MVP, MX2, MYD88, MYO1F, MYO1G, MYO9B, NADK, NCF1, NCF1B, NCF1C, NCF2, NCF4, NCKAP1L, NFAM1, NFKB1, NFKB2, NINJ1,
NLRC5, NOD2, NPL, OGFR, OSCAR, PARP10, PARP12, PIK3AP1, PIK3CD, PIK3R5, PILRA, PLAUR, PLCB2, PLEKHO1, PLEKHO2, PPM1M, PPP1R18, PRKCD, PSAP, PTAFR, PTPN6, RASSF5, RELB, RHOG, RIN3,
RNF149, RNF19B, RPS6KA1, SBNO2, SECTM1, SELPLG, SH3BP1, SHKBP1, SIGLEC1, SIGLEC9, SIPA1, SIRPA, SLC15A3, SLC43A2, SMAP2, SPI1, SQOR, STAT6, STK40, STX11, STXBP2, SUN2, TAP1, TBXAS1, TCIRG1,
TFEB, TGFB1, THEMIS2, TICAM1, TLR2, TLR8, TMEM127, TNFAIP2, TNFRSF14, TNFRSF1B, TNIP1, TOM1, TRAF1, TRIM25, TYK2, TYMP, TYROBP, UNC93B1, VASP, VAV1, VSIR, WAS, WIPF1, ZC3H12A, ZDHHC18

Set: Alveolitis extrinsic allergic
